Organism: Homo sapiens
Source: Harmonizome dataset WikiPathways Pathways 2024
Set type: pathway
Association: protein-pathway associations from curated pathways
Measurement: association by literature curation

Genes (65):
AKT1 ARID1A ARID4B ARID5B ATM ATRX BCOR BCORL1 BRCA1 BRD1 CEBPA CHEK1 CHEK2 CMTR2 CNTN6 CREBBP CTBP1 DTX4 EP300 ERBB2 ERBIN FBXW7 FGF16 FGFR4 FOXO3
FOXP2 H1-4 H2AC16 HRAS IL17RD INSRR JMJD1C KANSL1 KAT6A KDM6A KDM6B KMT2C MAGI1 MAGI2 MAML3 MAP2K2 MAX MGA MORF4L1 MYB MYBL1 MYC MYCBP MYCN NCOR1
NFIB NOTCH1 NSD1 PIK3CA PRKDC PTEN RAF1 SETD2 SMARCA2 SMARCE1 SMC1A SRCAP TLK1 TP53 UHRF1

Set: Pathways affected in adenoid cystic carcinoma
Link: https://www.wikipathways.org/pathways/WP3651.html
